GO term: response to zinc ion starvation
Species: Schizosaccharomyces pombe
Database: Gene Ontology annotations
Description: Any process that results in a change in state or activity of a cell or an organism (in terms of movement, secretion, enzyme production, gene expression, etc.) as a result of a starvation stimulus, deprivation of zinc ion.
Identifier: GO:0120127
Parent terms: is a response to metal ion starvation
Aspect: biological process
Evidence codes: IDA direct assay

Shown not to apply (1):
- zhf1 (ER zinc importer, CDF family, Zhf1): involved in, IDA PMID:29529046
